# CSNK1D

Organism: Homo sapiens
Source: Harmonizome dataset MSigDB Cancer Gene Co-expression Modules
Set type: co-expressed gene
Association: gene-gene associations by co-expression of genes across collections of microarray samples
Measurement: gene expression by microarray or RNA-seq

casein kinase 1, delta. This gene is a member of the casein kinase I (CKI) gene family whose members have been implicated in the control of cytoplasmic and nuclear processes, including DNA replication and repair. The encoded protein may also be involved in the regulation of apoptosis, circadian rhythm, microtubule dynamics, chromosome segregation, and p53-mediated effects on growth. The encoded protein is highly similar to the mouse and rat CK1 delta homologs. Three transcript variants encoding different isoforms have been found for this gene. [provided by RefSeq, Feb 2014] (NCBI Entrez Gene Database, 1453)

Genes (101):
- RABGGTA (Rab geranylgeranyltransferase subunit alpha)
- ZFTRAF1 (zinc finger TRAF-type and ring finger containing 1)
- TBC1D15 (TBC1 domain family member 15)
- PHB1 (prohibitin 1)
- UBQLN2 (ubiquilin 2)
- ST14 (ST14 transmembrane serine protease matriptase)
- FAM168B (family with sequence similarity 168 member B)
- MTX1 (metaxin 1)
- CSNK1D (casein kinase 1 delta)
- GPR153 (G protein-coupled receptor 153)
- RMDN3 (regulator of microtubule dynamics 3)
- PLIN3 (perilipin 3)
- CIB1 (calcium and integrin binding 1)
- SRRT (serrate, RNA effector molecule)
- KHNYN (KH and NYN domain containing)
- POLR2A (RNA polymerase II subunit A)
- PCGF1 (polycomb group ring finger 1)
- MGAT1 (alpha-1,3-mannosyl-glycoprotein 2-beta-N-acetylglucosaminyltransferase)
- ZBED1 (zinc finger BED-type containing 1)
- MORC3 (MORC family CW-type zinc finger 3)
- PPP1R10 (protein phosphatase 1 regulatory subunit 10)
- BPNT2 (3'(2'), 5'-bisphosphate nucleotidase 2)
- LSM12 (LSM12 homolog)
- TERF2IP (TERF2 interacting protein)
- GFUS (GDP-L-fucose synthase)
- CNP (2',3'-cyclic nucleotide 3' phosphodiesterase)
- TMEM248 (transmembrane protein 248)
- KANSL3 (KAT8 regulatory NSL complex subunit 3)
- UBQLN1 (ubiquilin 1)
- SRRM2 (serine/arginine repetitive matrix 2)
- TUBGCP2 (tubulin gamma complex component 2)
- CHMP4B (charged multivesicular body protein 4B)
- YTHDF1 (YTH N6-methyladenosine RNA binding protein F1)
- NUDT3 (nudix hydrolase 3)
- SS18 (SS18 subunit of BAF chromatin remodeling complex)
- TPR (translocated promoter region, nuclear basket protein)
- NELFB (negative elongation factor complex member B)
- RABAC1 (Rab acceptor 1)
- AGPAT1 (1-acylglycerol-3-phosphate O-acyltransferase 1)
- PRKCSH (PRKCSH beta subunit of glucosidase II)
- MFN2 (mitofusin 2)
- ZFAND3 (zinc finger AN1-type containing 3)
- BAHD1 (bromo adjacent homology domain containing 1)
- UBR5 (ubiquitin protein ligase E3 component n-recognin 5)
- FAM89B (family with sequence similarity 89 member B)
- B4GALT3 (beta-1,4-galactosyltransferase 3)
- SLC9A1 (solute carrier family 9 member A1)
- TIAL1 (TIA1 cytotoxic granule associated RNA binding protein like 1)
- SFSWAP (splicing factor SWAP)
- RPRD2 (regulation of nuclear pre-mRNA domain containing 2)
- SAP130 (Sin3A associated protein 130)
- TAB2 (TGF-beta activated kinase 1 (MAP3K7) binding protein 2)
- SLC25A36 (solute carrier family 25 member 36)
- CDC50A (cell division cycle 50 P4-ATPase accessory subunit A)
- DHRS1 (dehydrogenase/reductase 1)
- KDM5C (lysine demethylase 5C)
- STAT3 (signal transducer and activator of transcription 3)
- IKBKG (inhibitor of nuclear factor kappa B kinase regulatory subunit gamma)
- ACTR10 (actin related protein 10)
- EML3 (EMAP like 3)
- ATG9A (autophagy related 9A)
- NAP1L4 (nucleosome assembly protein 1 like 4)
- PARN (poly(A)-specific ribonuclease)
- GPR35 (G protein-coupled receptor 35)
- DDB1 (damage specific DNA binding protein 1)
- MR1 (major histocompatibility complex, class I-related)
- OTUB1 (OTU deubiquitinase, ubiquitin aldehyde binding 1)
- WHR1 (winged helix repair factor 1)
- MKRN1 (makorin ring finger protein 1)
- ALDH4A1 (aldehyde dehydrogenase 4 family member A1)
- PRKAG1 (protein kinase AMP-activated non-catalytic subunit gamma 1)
- PIP4P1 (phosphatidylinositol-4,5-bisphosphate 4-phosphatase 1)
- BECN1 (beclin 1)
- PRRC2C (proline rich coiled-coil 2C)
- RAB1A (RAB1A, member RAS oncogene family)
- VPS52 (VPS52 subunit of GARP complex)
- ARFGAP1 (ARF GTPase activating protein 1)
- BRD3 (bromodomain containing 3)
- ARPC4 (actin related protein 2/3 complex subunit 4)
- EVI5 (ecotropic viral integration site 5)
- CHD8 (chromodomain helicase DNA binding protein 8)
- PCBP3 (poly(rC) binding protein 3)
- RAF1 (Raf-1 proto-oncogene, serine/threonine kinase)
- RAB10 (RAB10, member RAS oncogene family)
- FBXL5 (F-box and leucine rich repeat protein 5)
- METAP1 (methionyl aminopeptidase 1)
- MRPL28 (mitochondrial ribosomal protein L28)
- RASSF7 (Ras association domain family member 7)
- PHF10 (PHD finger protein 10)
- ADAM15 (ADAM metallopeptidase domain 15)
- UPF3A (UPF3A regulator of nonsense mediated mRNA decay)
- PJA2 (praja ring finger ubiquitin ligase 2)
- RNF216 (ring finger protein 216)
- ZNF644 (zinc finger protein 644)
- RNF103 (ring finger protein 103)
- NFYB (nuclear transcription factor Y subunit beta)
- GPR107 (G protein-coupled receptor 107)
- PML (PML nuclear body scaffold)
- SH2B1 (SH2B adaptor protein 1)
- PCGF2 (polycomb group ring finger 2)
- ZC3H3 (zinc finger CCCH-type containing 3)

Link: http://www.broadinstitute.org/gsea/msigdb/cards/MORF_CSNK1D
